# Vasculature Development (GO:0001944)

Organism: Homo sapiens
Source: Enrichr library GO Biological Process 2026
Set type: genes annotated to a Gene Ontology biological process
Resource: http://www.geneontology.org/

Genes (21):
- ACVR2B (activin A receptor type 2B)
- ACVRL1 (activin A receptor like type 1)
- APLNR (apelin receptor)
- BMP2 (bone morphogenetic protein 2)
- BMP4 (bone morphogenetic protein 4)
- BMPR2 (bone morphogenetic protein receptor type 2)
- CALCA (calcitonin related polypeptide alpha)
- ERRFI1 (ERBB receptor feedback inhibitor 1)
- FBXW7 (F-box and WD repeat domain containing 7)
- FLT4 (fms related receptor tyrosine kinase 4)
- FOXF1 (forkhead box F1)
- NOTCH4 (notch receptor 4)
- PDGFRA (platelet derived growth factor receptor alpha)
- PDGFRB (platelet derived growth factor receptor beta)
- PIK3CA (phosphatidylinositol-4,5-bisphosphate 3-kinase catalytic subunit alpha)
- QKI (QKI, KH domain containing RNA binding)
- SOX18 (SRY-box transcription factor 18)
- STK11 (serine/threonine kinase 11)
- STRA6 (signaling receptor and transporter of retinol STRA6)
- TCF21 (transcription factor 21)
- WFDC2 (WAP four-disulfide core domain 2)
